hereditary sensory and autonomic neuropathy type 8
Mus musculus, Alliance of Genome Resources disease annotations

A hereditary sensory and autonomic neuropathy characterized by congenital insensitivity to pain and decreased sweating and tear production that has material basis in homozygous mutation in the PRDM12 gene on chromosome 9q34.

Identifier: DOID:0070153
Synonyms: CONGENITAL INSENSITIVITY TO PAIN-HYPOHIDROSIS SYNDROME; hereditary sensory and autonomic neuropathy, type VIII; HSAN8; HSAN VIII; PRDM12-RELATED CONDITION
Parent terms: is a hereditary sensory and autonomic neuropathy; is a autosomal recessive disease; is a Congenital Pain Insensitivity
Evidence codes: IEA electronic annotation

Associated genes (1):
- Prdm12 (PR domain containing 12): implicated via orthology, IEA based on PRDM12 (Hsa)
